# N-acetylneuraminate metabolic process

Organism: Homo sapiens
Source: Harmonizome dataset GO Biological Process Annotations 2025
Set type: biological process
Association: gene-biological process associations from curated gene annotations
Measurement: association by literature curation

The chemical reactions and pathways involving N-acetylneuraminate, the anion of 5-(acetylamino)-3,5-dideoxy-D-glycero-D-galacto-non-3-ulosonic acid. (Gene Ontology, GO_0006054)

Genes (11):
- AMDHD2 (amidohydrolase domain containing 2)
- GNE (glucosamine (UDP-N-acetyl)-2-epimerase/N-acetylmannosamine kinase)
- GNPDA1 (glucosamine-6-phosphate deaminase 1)
- GNPDA2 (glucosamine-6-phosphate deaminase 2)
- NAGK (N-acetylglucosamine kinase)
- NANP (N-acetylneuraminic acid phosphatase)
- NANS (N-acetylneuraminate synthase)
- NPL (N-acetylneuraminate pyruvate lyase)
- RENBP (renin binding protein)
- ST3GAL1 (ST3 beta-galactoside alpha-2,3-sialyltransferase 1)
- ST6GAL1 (ST6 beta-galactoside alpha-2,6-sialyltransferase 1)

Link: http://amigo.geneontology.org/amigo/term/GO:0006054
